# CCL1

Organism: Homo sapiens
Source: miEAA, miRTarBase mature

microRNAs (7):
- hsa-miR-106b-5p
- hsa-miR-17-5p
- hsa-miR-20a-5p
- hsa-miR-20b-5p
- hsa-miR-21-5p
- hsa-miR-519d-3p
- hsa-miR-93-5p
